NONHSAG027755
Homo sapiens, miEAA, NPInter mature

microRNAs (4):
- hsa-miR-141-3p
- hsa-miR-6835-3p
- hsa-miR-200a-5p
- hsa-miR-382-5p
